GLUTAMIC ACID
Homo sapiens, Harmonizome dataset DGIdb Drug Targets 2026

Link: https://dgidb.org/results?searchType=drug&searchTerms=GLUTAMIC ACID
Set type: drug
Association: protein-drug associations by data aggregation and curation
Measurement: association by data aggregation

Genes (10):
GRM6 GRM8 GRM7 GRM3 GRIA2 GRM4 GRM1 GRM2 GRM5 EHMT2
